Set: PMC3430588-1477-3155-10-16-S4.pdf-22-ZNF155 ZNF155
Species: Homo sapiens
Database: Enrichr library Rummagene transcription factors
Study: PMC3430588
Set type: gene sets mined from supplementary tables of open-access papers
Resource: https://rummagene.com/

Genes (18):
RSRP1, RPL21, SPAG1, FAM53C, HS6ST1, TNFRSF19, SMC5, RAVER2, RPL31, TMSB15A, TUT4, ANP32D, CENPF, PCMTD1, CISH, CALML4, RACGAP1, LGR5
